Organism: Homo sapiens
Source: ENCORI (starBase), predicted sites supported by Argonaute CLIP-seq

Targets (1013):
RBM12, C2orf68, RSF1, RNF38, RBM39, N4BP1, RETSAT, PPM1B, LRRC8B, CDK4, NIPA2, PLOD2, IQGAP2, PAFAH1B1, CASD1, SRI, PFKFB3, METAP1, PDIA4, VCP, GSPT1, MOCS3, CNRIP1, PPP1CC, SPOPL,
TMED10, NOVA1, MBNL1, ARHGEF11, RPRD1A, SART3, RHOQ, EIF2AK2, JAK1, ZNF24, GOLM1, FHL2, UHMK1, SELENOF, RAB4B-EGLN2, ATP6V1A, DMWD, FKTN, BCAT2, L2HGDH, GTF2E1, KIDINS220, NUDT21, ITPR2, TNPO1,
OTULINL, PTEN, RPL17-C18orf32, CDC50A, SRSF4, MTREX, DAAM2, STX16, TRAK2, SCOC, RAB5B, TMT1A, GMCL1, KBTBD6, AIG1, AKTIP, ATP1A2, NCOA3, MAP3K2, RB1, TSHZ1, IDH1, FAM204A, ZC3H11A, ATP1A1,
SEC23A, WWP1, EFCAB14, TBL1XR1, SMAD5, NRP1, SF3B6, PTPA, SLC7A5, STAU1, RUSC1, ITPRIP, TENT4B, ZDHHC20, PDF, MARK3, MIB1, SMAD3, ATCAY, CLDND1, SIVA1, RORB, ZBTB5, RNF213, AL135905.2,
PCTP, GASK1B, NUDT3, TRDN, EDIL3, PODXL, ATP9A, GOLGA1, PXK, SURF4, PTMA, SELENOT, AP3D1, PKNOX1, GRB10, ZNF282, SMC1A, QNG1, ZNF518A, GOLM2, BORCS7, NUDT5, PPP4R3A, CHMP4B, NEK2,
DYRK2, MECOM, SSU72, FAM120A, TCTN3, API5, ABCC3, LMO4, RAB10, CNOT12, TMBIM6, CGN, AC013489.1, KCTD2, DDX18, DHFR, MYOF, SMIM13, SLC6A17, PLAGL1, FRMD6, CKAP2, BAMBI, BRD3, AQP1,
IL6ST, COG3, XXYLT1, PAPOLA, RBM27, MYO10, UBE2G2, TNFRSF10D, PTPN11, ZCCHC3, CAPRIN1, ZNF512B, USP38, NPTN, HNRNPM, DLG2, CCDC117, USP9X, BIVM, XRCC5, AFTPH, PSMD10, UBE2L3, LGALSL, TRIM2,
HADHB, RPL28, SEPTIN6, AP2B1, COX15, IQGAP1, PROSER3, KLF10, NFASC, ARMCX1, RAB11A, WDR26, CREB1, HMGCS1, KIF5B, LY75, ELAVL4, B3GLCT, FAT3, PRKAG2, BBS7, AMER2, RNF152, IPO7, NKX2-2,
ZNF267, BRD1, PAQR3, MMS22L, MAGT1, VPS13A, CXCL8, LASP1, ZBTB33, LGALS3BP, SLC7A11, KBTBD2, TRIM23, SNX13, BSN, BCAP29, MDH1, C6orf120, MBTPS1, ZRANB1, MZT1, ANKS1A, TMEM167A, ZNFX1, TMEM184C,
PTCD3, SERPINH1, KCTD20, TTN, GPX8, LEPROTL1, UBN2, RHPN2, PRKAA2, SERTAD2, NFIB, PDZD8, UBN1, TMEM248, PARD6B, PTP4A1, AXIN2, COIL, IQCJ-SCHIP1, RBX1, ANTXR1, ZBED6, ROCK1, MAPRE1, DCBLD2,
HNRNPF, PREX2, OXCT1, MIEF1, CCND1, CYLD, EXOC5, DVL3, MAPK1IP1L, ONECUT2, PTBP3, PPP1R12A, RAB21, CHST3, SYNJ2, MTPN, WAC, GOLGA3, TTC9, RBSN, SEMA3A, DZIP1, PEG10, CENPF, NIPAL1,
SNCA, COA3, ATF1, VPS13C, SMG7, VPS26C, NTN4, LSM11, SLITRK5, AFDN, ADGRL1, STX12, DICER1, MKI67, SLC7A1, IBTK, RAPGEF6, FAR1, CSNK1A1, ARMC8, RALBP1, ATP11C, ZBTB18, PTPRB, NT5DC3,
AFAP1, FNDC3A, EEF1A1, DET1, MOV10, UBE3C, TIMCC, DMD, MAPRE3, USP25, EXOC1, TPD52, TNRC6B, GABRG2, ATP5PO, CANT1, ANKRD13C, TMEM41B, N4BP2, USP3, TMEM144, FAM91A1, SLC41A1, CILK1, IDI1,
APLN, PIAS2, IRS4, FAM171B, ACSL4, MTUS1, TET3, DYNC1LI2, EIF2S2, SACK1H, WASHC4, MSRB3, NUDT10, ISL1, DIXDC1, CEMIP, RAP2B, MMACHC, RECK, RAD51, KCNC2, SQSTM1, TMEM123, ELAVL2, FOS,
POLR1F, SSR1, DCUN1D4, RBBP6, CEP350, YWHAG, BCL7A, MNT, PER3, SUN2, VMA21, SC5D, SLC37A4, KIF13A, NTRK2, DDX3X, NEDD4L, CELF2, KHNYN, LRRC58, THBS1, SIX4, GRIA2, TSG101, LMBR1,
DOCK4, B4GALT1, CREB3L2, CDV3, INHBB, MED17, SCG5, TXNRD1, SNX16, HOXC8, GJC1, KDR, ADD1, SAP130, TAOK1, CRYZ, TENT5A, LMAN1, RDH10, PROSER1, PARM1, VCF1, SPTBN1, SUMO3, SNRPB2,
PLXND1, PDLIM5, SUSD6, PDE4D, RIMOC1, SLC5A3, KLF5, SRP9, PPP1R15B, SARAF, PPM1H, DYNLT1, SRSF2, HMGB3, GDA, TMEM100, FAM3C, LEPR, TRIM25, EHBP1, PSME4, EPAS1, INSIG1, USP28, WDR36,
DNAJB11, C18orf32, POLR2D, DKK1, CLPX, C4orf46, SLC25A36, EIF5, RTN4, SSR3, IPO5, GNA12, ENPP5, TTL, BCL2, ANKRD52, LTV1, DLX1, TBC1D4, OAS2, PBK, CNIH1, MOB3B, PDE8A, FAF2,
AP001273.2, PIKFYVE, PRDM2, FBXW2, HOXB8, DEK, PRRG1, WSB2, COL5A2, KMT2A, RTCA, WBP1L, PLPP3, SLC22A23, PIP4P2, LGSN, AKAP6, HECTD1, SLC30A1, CCNG1, CGNL1, RIMKLB, HS6ST3, AGO1, AL138752.2,
CDK12, SREK1IP1, CCN2, DSTYK, NT5E, GLYR1, RAPGEF1, THUMPD1, CS, GSTA4, PSMD7, SLC38A1, NADK, SH3GL3, METAP2, MAPK10, ZHX1, HIGD1A, NUDCD3, SPTLC2, CD69, RAB33B, PRKCSH, RHOB, CDH18,
NEK7, IMPACT, PURB, AK5, TMEM181, ACER3, SNX1, IFIT2, KMT2C, FAM78B, GNAI3, NR4A1, KLF3, MYT1L, CTNNA1, MYO18A, JPT2, TMEM47, PHF6, TMEM178B, CLEC2D, AC099811.2, SESN3, SPRY4, INTS14,
POU2AF1, CHCHD1, H3-5, RASSF2, SPIN1, GEN1, SERBP1, PUS7L, ERAP1, EGFR, DCTN4, MET, TNRC6A, BOD1, ZBED4, ZBTB35, PCYOX1, STX6, RMDN3, EXOC2, CHGB, PALM2AKAP2, IVNS1ABP, DUS4L-BCAP29, CDC27,
MKX, STARD4, CDH13, HNRNPA3, CISD1, TOMM5, THBS2, ZFX, HSD17B12, PRDX6, SF3B3, SYT13, TRMT112, HYOU1, CDC42, CEP43, MIS12, HSPA13, CD44, TUSC3, PDPR, GOSR1, LAMP1, PARP12, SATB2,
ATRX, AGPAT3, E2F7, PRLR, U2SURP, ASH1L, EIF4A1, CCDC68, CYRIB, RAC1, RPIA, SLC1A2, ALG10, DENND5B, FMR1, ENSA, ACVR2A, PTPN18, MGST3, CSRNP3, PAK4, PTPRJ, QSER1, USP48, CITED2,
ING5, MFSD1, PUDP, DORIP1, ZNRF3, MBNL3, GALNT7, FLRT2, ERG, TLK1, G3BP2, SEMA6A, GUCY1B1, FRAT2, SESN2, SOD1, ATP10D, SEPTIN9, PRKAG1, SIAH2, RNF144B, SINHCAF, KPNA6, CD164, PPIG,
PHACTR2, ENAH, ACSL6, NEBL, PCDH1, PFKM, LAMP2, BLTP1, MADD, QKI, FBXO25, RDH11, UBFD1, ETNK1, MPZL2, SLC35E3, MAP1B, MVB12B, SPTSSA, CXCL3, ELK3, CHIC1, TGFBR1, SECISBP2L, KCTD12,
RAB8B, IL27RA, ENTPD7, ARL5B, PLXNA2, PAX9, CENPN, CD59, TECPR2, ITGA4, C6orf62, ZNF436, DCUN1D2, GLCE, ATP1B1, PIGK, NAA15, SYPL1, TRPM7, KHDRBS1, KMT5B, SOX4, CD46, ADAT1, GFPT2,
BCL9L, SERP1, INO80D, ERBIN, BHMT2, IGF1R, TENT5C, SH3PXD2A, MIER3, RREB1, RPS6KA2, HNRNPUL1, USP37, EFR3A, LIPA, BCAT1, SYAP1, RBM15, MKLN1, GATA4, ARHGAP18, DNMBP, AC010132.3, EPHA2, CYSTM1,
TMEM129, EDC3, PRRC1, GDAP1, AGRN, DUSP6, TGFBRAP1, TTC28, METTL25, EGLN2, SACK1D, CAMSAP2, ARMC1, TMEM179B, ANXA7, TPM1, RFTN1, COL6A2, NRP2, SLC16A14, RABGAP1, FAM171A1, KCND2, TSPAN3, DDX5,
CDH5, MRPL42, GK5, SCHIP1, TTC3, SLC2A3, MAN1A2, KIF3B, SLC7A2, CNEP1R1, PDPK1, SYNCRIP, USP22, STK26, LRRC59, KIF23, RGS5, LUZP1, GRB2, PRKAA1, PRDM1, BACH1, RPS6KA3, NOTCH2, ZFR,
ATP8B1, ARL13B, PROS1, PPIP5K2, KIAA0930, CSRP1, TMEM127, PROX1, NSUN2, CMTM6, S100A2, BMPR2, C1D, CTU1, COL1A1, PTGS2, SLAIN2, CLOCK, EP300, SMC5, NAV2, DPY19L1, GRPEL1, RCHY1, WDFY1,
CHD9, ARPC5, KDM2A, ZBTB34, PMM2, ZNF460, TEAD1, WDR37, REEP5, FZD8, MED23, SLC71A2, RAB5C, TRAF3, DCHS1, NECAP1, MSRB2, CREBZF, ARHGAP11A, MEF2D, CREG2, UBE2W, ARHGAP1, RBM26, NFAT5,
AIF1L, MAT2A, TNPO3, H2BC5, TBX3, SORT1, LAMC1, RPS10-NUDT3, MGAT4A, MEST, PREPL, CEP97, RER1, ABI2, FHIP2A, BCL11B, ACVR2B, ZNF253, PSMA5, PALLD, IKZF3, CPSF6, AJUBA, TMEM97, FLT1,
CRKL, SOX5, MCM3, SYNGR2, GPR21, STMN1, PTPN2, ARL8A, PIK3R1, ENC1, XIAP, PSMA2, PREP, ABL2, ANKRD28, ZNF365, SIK1, EIF4EBP2, FZD4, ESR1, LAPTM4B, STEAP2, POLR3F, CEMIP2, ECT2,
KEAP1, PA2G4, RRN3, MAP3K7, MAPKAPK2, H2AZ2, SRPK2, CRTAP, ARNT2, PDS5B, KNL1, TOMM70, ZNF292, PUM1, YAP1, HERPUD2, ABCD3, MAP4K4, IRS1, SKI, NKTR, CCNT2, MC1R, TPM4, RMI2,
TMEM237, WNK3, RAB3C, MAL2, NUCLEOLIN, SLC23A2, SGTB, OSMR, KIF1B, H3-3B, COG8, TENM3, CDC14A, CALCRL, MBD6, SH3BGRL2, AC026464.6, C12orf75, KLHDC10, AFF4, RUFY3, PAK1, PMP22, LDLRAD4, BPNT2,
NSD2, TLCD4, ZBTB41, RALA, CORO1C, MUC3A, SYT1, ARHGEF37, THOC7, PPP2R2A, SELENOI, FNBP1L, AGPAT5, ETHE1, SPATA2, GPBP1L1, KLHL42, NUFIP2, BAIAP2L1, SRSF1, PYGO2, FAM117A, AKR1B10, FHL1, MPZL1,
ORC5, ZC3H18, OGA, TUBG1, KANSL1L, KANSL2, CUL2, AP000311.1, CLTA, PSMA4, ZCCHC14, RBM47, COMMD2, IGFBP5, NFIA, APC, MPP1, WARS1, KATNAL1, GLT8D1, ANTXR2, CBL, STC1, ADO, SGK1,
KRAS, TRIB1, TMC8, SPTLC1, ADGRL4, PDP1, SRP72, CTDSP1, CGGBP1, DRAM1, ARIH1, RAPGEF2, ZNF333, CRYBG3, GFPT1, GFOD1, CDK2AP1, ENTPD1, CPD, STAT1, SUMO1, DCPH1, KDM5A, MAP3K9, DUSP18,
CD2AP, EIF4B, ERO1A, WEE1, CAPRIN2, BZW1, TMED2, IRF2BP2, GIT2, PTPN13, COL4A1, RGL1, ZNF263, ZNF664, MPDZ, AC008695.1, HACD3, PEX5, TRNT1, LARP4B, AGPAT4, TFRC, NONO, CCDC25, SERPINB9,
RAPGEF5, ANGPTL2, RBFOX2, CDKN2AIP, HNRNPH3, TMEM59, CDC37, ESYT2, DCAF10, RPF2, AQP4, ACBD3, CPEB4

microRNA: hsa-miR-616-3p
